(R)-3,4-DCPG
Homo sapiens, Probes & Drugs

Targets (8):
- KMT2A (lysine methyltransferase 2A): biochemical pActivity 4.4
- FFP: biochemical pActivity 4.1
- CYP2C9 (cytochrome P450 family 2 subfamily C member 9): biochemical pActivity 4.8
- HSD17B10 (hydroxysteroid 17-beta dehydrogenase 10): biochemical pActivity 4.4
- CYP2C19 (cytochrome P450 family 2 subfamily C member 19): biochemical pActivity 6.0
- CYP2D6 (cytochrome P450 family 2 subfamily D member 6 (gene/pseudogene)): biochemical pActivity 5.1
- MEN1 (menin 1): biochemical pActivity 4.4
- TDP1 (tyrosyl-DNA phosphodiesterase 1): biochemical pActivity 4.4
